# peroxisomal biogenesis disorder

Organism: Caenorhabditis elegans
Source: Alliance of Genome Resources disease annotations
Evidence codes: IEA electronic annotation

A peroxisomal biogenesis disorder that has material basis in defects in PEX genes.

Associated genes (4):
- prx-6 (Peroxisomal ATPase PEX1): implicated via orthology, IEA based on PEX6 (Sce)
- rho-1 (Ras-like GTP-binding protein rhoA): implicated via orthology, IEA based on Rho1 (Dme)
- prx-5 (TPR_REGION domain-containing protein): implicated via orthology, IEA based on Pex5 (Dme)
- prx-1 (Peroxisomal ATPase PEX1): implicated via orthology, IEA based on PEX1 (Sce)

Further genes annotated to more specific terms (13):
C32D5.11 daf-22 nhr-25 phyh-1 pmp-1 pmp-2 prx-12 prx-13 prx-14 prx-19 prx-2 prx-3 ZK550.6

Identifier: DOID:0080377
Synonyms: peroxisome biogenesis disorders
Parent terms: is a peroxisomal disease
Child terms with annotated genes: peroxisome biogenesis disorder 2A (1); peroxisome biogenesis disorder 3A (1); peroxisome biogenesis disorder 4A (1); peroxisome biogenesis disorder 5A (1); peroxisome biogenesis disorder 6A (1); peroxisome biogenesis disorder 10A (1); peroxisome biogenesis disorder 11A (1); peroxisome biogenesis disorder 12A (1); peroxisome biogenesis disorder 13A (1); peroxisome biogenesis disorder 2B (1); Heimler syndrome 1 (1); Heimler syndrome 2 (1); peroxisome biogenesis disorder 1B (1); peroxisome biogenesis disorder 3B (1); peroxisome biogenesis disorder 4B (1); peroxisome biogenesis disorder 5B (1); peroxisome biogenesis disorder 6B (1); peroxisome biogenesis disorder 11B (1); peroxisome biogenesis disorder 10B (1); Zellweger syndrome (16)
